Organism: Aspergillus nidulans FGSC A4
Source: Gene Ontology annotations
Aspect: molecular function
Evidence codes: IBA biological aspect of ancestor

Genes annotated directly (2):
- ANIA_06752 (acyl-CoA oxidase aoxA): enables, IBA
- ANIA_06765 (acyl-CoA oxidase aoxB): enables, IBA

Further genes annotated to more specific terms (1):
ANIA_01074

GO term: fatty acid binding
Binding to a fatty acid, an aliphatic monocarboxylic acids liberated from naturally occurring fats and oils by hydrolysis.
Identifier: GO:0005504
Parent terms: is a lipid binding; is a monocarboxylic acid binding
Child terms with annotated genes: lipoic acid binding (1)
